microRNA set: Testicular Neoplasms
Species: Homo sapiens
Database: miEAA, MNDR precursor

microRNAs (12):
- hsa-mir-486-1
- hsa-mir-509-1
- hsa-mir-1972-1
- hsa-mir-124-2
- hsa-mir-1184-1
- hsa-mir-451a
- hsa-mir-664a
- hsa-mir-124-3
- hsa-mir-371a
- hsa-mir-663a
- hsa-mir-203a
- hsa-mir-151a
